# GO0005741 mitochondrial outer membrane

Organism: Rattus norvegicus
Source: miEAA, miRWalk GO mature

microRNAs (6):
rno-miR-1-3p rno-miR-145-5p rno-miR-15b-5p rno-miR-16-5p rno-miR-290 rno-miR-292-5p
